decubitus ulcer
Xenopus tropicalis, Alliance of Genome Resources disease annotations

A chronic ulcer of skin where the ulcer is an ulceration of tissue deprived of adequate blood supply by prolonged pressure.

Identifier: DOID:8717
Synonyms: Bedsore; bed sore; Bedsores; bed sores; decubitus (pressure) ulcer; decubitus ulcer any site
Parent terms: is a chronic ulcer of skin
Evidence codes: IEA electronic annotation

Associated genes (6):
- fgf2 (fibroblast growth factor 2): marker via orthology, IEA based on Fgf2 (Rno)
- hif1a (hypoxia inducible factor 1 subunit alpha): marker via orthology, IEA based on Hif1a (Rno)
- il10 (interleukin 10): marker via orthology, IEA based on Il10 (Rno)
- kdr (kinase insert domain receptor): marker via orthology, IEA based on KDR (Hsa)
- vegfa (vascular endothelial growth factor A): marker via orthology, IEA based on VEGFA (Hsa), Vegfa (Rno)
- vegfb (vascular endothelial growth factor B): marker via orthology, IEA based on VEGFA (Hsa), Vegfa (Rno)
